decreased urine prostaglandin level
Mus musculus, Mouse Genome Informatics, Mammalian Phenotype annotations of single-gene genotypes

a reduced amount of any prostaglandin in the urine compared to the normal state

Identifier: MP:0011564
Synonyms: reduced urine prostaglandin level
Parent terms: is a abnormal urine prostaglandin level

Genes whose perturbation gives this phenotype (3):
- Ptgs2 (prostaglandin-endoperoxide synthase 2): Ptgs2<tm1Fun>/Ptgs2<tm1Fun> PMID:16614756; Ptgs2<tm2.1(Ptgs1)Fun>/Ptgs2<tm2.1(Ptgs1)Fun> PMID:17110378
- Ptgs1 (prostaglandin-endoperoxide synthase 1): Ptgs1<tm1Unc>/Ptgs1<tm1Unc> PMID:15883230; Ptgs1<tm1Fun>/Ptgs1<tm1Fun> PMID:16614756
- Nos2 (nitric oxide synthase 2, inducible): Nos2<tm1Mrl>/Nos2<tm1Mrl> PMID:10788454
